Organism: Gallus gallus
Source: Gene Ontology annotations
Aspect: biological process
Evidence codes: IEA electronic annotation

Genes annotated directly (3):
- OSR1 (odd-skipped related transciption factor 1): involved in, IEA
- KRT13 (keratin 13): involved in, IEA
- DLL1 (delta like canonical Notch ligand 1): involved in, IEA

Further genes annotated to more specific terms (15):
APOA1, DSG2, EXTL3, FOXJ2, JAG1, MMP9, MSX1, NOG, SHOC2, SPRED1, SPRY1, SPRY2, SRSF6, ZEB1, ZNF800

GO term: negative regulation of epithelial cell differentiation
Any process that stops, prevents, or reduces the frequency, rate or extent of epithelial cell differentiation.
Identifier: GO:0030857
Synonyms: down regulation of epithelial cell differentiation; down-regulation of epithelial cell differentiation; downregulation of epithelial cell differentiation
Parent terms: is a regulation of epithelial cell differentiation; is a negative regulation of cell differentiation
Regulates: negatively regulates epithelial cell differentiation
Child terms with annotated genes: inhibition of neuroepithelial cell differentiation (1); negative regulation of endothelial cell differentiation (4); negative regulation of epidermal cell differentiation (4); negative regulation of lung ciliated cell differentiation (1); negative regulation of lens fiber cell differentiation (4); negative regulation of epithelial cell differentiation involved in kidney development (2); negative regulation of enteroendocrine cell differentiation (1)
